Organism: Macaca mulatta
Source: Gene Ontology annotations
Aspect: molecular function
Evidence codes: IBA biological aspect of ancestor; IEA electronic annotation

Genes annotated directly (2):
- TAS1R2: contributes to, IBA; IEA | enables, IEA
- TAS1R3: contributes to, IBA; IEA

GO term: sweet taste receptor activity
Combining with soluble sweet compounds to initiate a change in cell activity. These receptors are responsible for the sense of sweet taste.
Identifier: GO:0033041
Parent terms: is a taste receptor activity
